# all-trans-Retinoyl-beta-glucuronide

Organism: Homo sapiens
Source: Enrichr library Metabolomics Workbench Metabolites 2022
Set type: enzymes and proteins linked to a metabolite
Resource: https://www.metabolomicsworkbench.org/

Genes (17):
- UGT1A9 (UDP glucuronosyltransferase family 1 member A9)
- UGT1A7 (UDP glucuronosyltransferase family 1 member A7)
- UGT2B11 (UDP glucuronosyltransferase family 2 member B11)
- UGT2B17 (UDP glucuronosyltransferase family 2 member B17)
- UGT2B15 (UDP glucuronosyltransferase family 2 member B15)
- UGT1A6 (UDP glucuronosyltransferase family 1 member A6)
- UGT1A4 (UDP glucuronosyltransferase family 1 member A4)
- UGT1A10 (UDP glucuronosyltransferase family 1 member A10)
- UGT1A8 (UDP glucuronosyltransferase family 1 member A8)
- UGT2A2 (UDP glucuronosyltransferase family 2 member A2)
- UGT2B28 (UDP glucuronosyltransferase family 2 member B28)
- UGT2A1 (UDP glucuronosyltransferase family 2 member A1 complex locus)
- UGT1A5 (UDP glucuronosyltransferase family 1 member A5)
- UGT2B7 (UDP glucuronosyltransferase family 2 member B7)
- UGT2B4 (UDP glucuronosyltransferase family 2 member B4)
- UGT1A3 (UDP glucuronosyltransferase family 1 member A3)
- UGT2B10 (UDP glucuronosyltransferase family 2 member B10)
